microRNA set: carboxylic ester hydrolase activity
Species: Mus musculus
Database: miEAA, miRPathDB GO Molecular function mature

microRNAs (2):
mmu-miR-3093-3p, mmu-miR-3470b
